proton-transporting V-type ATPase, V1 domain
Mus musculus, Gene Ontology annotations

A protein complex that forms part of a proton-transporting V-type ATPase and catalyzes ATP hydrolysis. The V1 complex consists of: (1) a globular headpiece with three alternating copies of subunits A and B that form a ring, (2) a central rotational stalk composed of single copies of subunits D and F, and (3) a peripheral stalk made of subunits C, E, G and H. Subunits A and B mediate the hydrolysis of ATP at three reaction sites associated with subunit A.

Identifier: GO:0033180
Parent terms: is a proton-transporting two-sector ATPase complex, catalytic domain; part of proton-transporting V-type ATPase complex
Child terms with annotated genes: vacuolar proton-transporting V-type ATPase, V1 domain (13)
Aspect: cellular component
Evidence codes: IDA direct assay; IEA electronic annotation; ISO sequence orthology

Genes annotated directly (9):
- Atp6v1f (ATPase, H+ transporting, lysosomal V1 subunit F): part of, IEA; ISO PMID:18752060
- Atp6v1b2 (ATPase, H+ transporting, lysosomal V1 subunit B2): part of, IEA
- Atp6v1d (ATPase, H+ transporting, lysosomal V1 subunit D): part of, ISO PMID:18752060
- Atp6v1h (ATPase, H+ transporting, lysosomal V1 subunit H): part of, ISO PMID:12163484
- Atp6v1c1 (ATPase, H+ transporting, lysosomal V1 subunit C1): part of, IDA (part of proton-transporting V-type ATPase complex) PMID:12527205; IEA
- Atp6v1b1 (ATPase, H+ transporting, lysosomal V1 subunit B1): part of, IEA
- Atp6v1c2 (ATPase, H+ transporting, lysosomal V1 subunit C2): part of, IEA
- Atp6v1a (ATPase, H+ transporting, lysosomal V1 subunit A): part of, IDA PMID:28793259; IEA
- Atp6v1g1 (ATPase, H+ transporting, lysosomal V1 subunit G1): part of, IDA (part of proton-transporting V-type ATPase complex) PMID:12527205

Further genes annotated to more specific terms (4):
Atp6v1g3, Atp6v1g2, Atp6v1e1, Atp6v1e2
